Organism: Gallus gallus
Source: Gene Ontology annotations
Aspect: molecular function
Evidence codes: IBA biological aspect of ancestor; IEA electronic annotation; ISS sequence or structural similarity

Genes annotated directly (2):
- ACYP1: enables, IEA; IBA
- ACYP2: enables, IEA; IBA; ISS

GO term: acylphosphatase activity
Catalysis of the reaction: an acyl phosphate + H2O = a carboxylate + phosphate.
Identifier: GO:0003998
Parent terms: is a pyrophosphatase activity
